Organism: Bos taurus
Source: Gene Ontology annotations
Aspect: molecular function
Evidence codes: IEA electronic annotation

Genes annotated directly (1):
- NT5M (5',3'-nucleotidase, mitochondrial): enables, IEA

Further genes annotated to more specific terms (13):
ACP3, ALPL, BPNT1, BPNT2, ENPP3, HDDC2, LOC534181, NT5C, NT5C1A, NT5C1B, NT5C2, NT5C3A, NT5E

GO term: nucleotidase activity
Catalysis of the reaction: a nucleotide + H2O = a nucleoside + phosphate.
Identifier: GO:0008252
Parent terms: is a phosphatase activity
Child terms with annotated genes: 5'-nucleotidase activity (12); 3'-nucleotidase activity (1); 3'(2'),5'-bisphosphate nucleotidase activity (2)
